Relations of Homo sapiens NF2 in curated interaction databases, through Pathway Commons

NF2 interacts with ABLIM2 (IntAct) [PMID 32814053]; ACE2 (BioGRID) [PMID 34709727]; AFG3L2 (BioGRID) [PMID 26549023]; AGAP2 (BioGRID) [PMID 17891137]; AGRN (IntAct) [PMID 28514442]; AKAP8L (BioGRID) [PMID 26549023]; AKT1 (BioGRID) [PMID 17891137, 21750658, 28205554]; AMOT (IntAct/BioGRID) [PMID 19615732, 21481793, 23414517, 24366813, 24981860, 26045165 and 5 more]; AMOTL1 (IntAct/BioGRID) [PMID 21481793, 24366813, 24981860, 26549023, 28514442, 33058421 and 1 more]; AMOTL2 (IntAct/BioGRID) [PMID 21481793, 24255178, 26549023, 32296183, 33058421, 33961781]; AP3M1 (IntAct) [PMID 28514442]; APEX1 (BioGRID) [PMID 28986522]; ARAF (BioGRID) [PMID 28205554]; ARHGAP17 (IntAct) [PMID 21481793]; ARL10 (BioGRID) [PMID 35844135]; ARL13B (BioGRID) [PMID 35844135]; ARL14 (BioGRID) [PMID 35844135]; ARNT (BioGRID) [PMID 28205554]; ASB9 (IntAct) [PMID 32814053]; ATAD3A (BioGRID) [PMID 26549023]; ATAD3B (BioGRID) [PMID 26549023]; ATG5 (BioGRID) [PMID 33961781]; ATL1 (IntAct) [PMID 32814053]; ATP6V1H (BioGRID) [PMID 26549023]; AURKA (BioGRID) [PMID 28205554].
NF2 interacts with BDKRB1 (IntAct/BioGRID) [PMID 28298427]; BECN1 (BioGRID) [PMID 28205554]; BEX5 (IntAct) [PMID 32814053]; BYSL (IntAct/BioGRID) [PMID 32296183]; C11orf52 (BioGRID) [PMID 34079125]; C1orf35 (BioGRID) [PMID 26549023]; CALML5 (BioGRID) [PMID 26549023]; CAPRIN1 (BioGRID) [PMID 26549023]; CAV1 (BioGRID) [PMID 34079125]; CBLB (IntAct) [PMID 32814053]; CBLC (BioGRID) [PMID 28205554]; CBR4 (BioGRID) [PMID 26549023]; CBS (BioGRID) [PMID 26549023]; CCDC6 (BioGRID) [PMID 32062451]; CCNB1IP1 (BioGRID) [PMID 16532029]; CCND2 (BioGRID) [PMID 28205554]; CCNE1 (BioGRID) [PMID 28205554]; CCNL2 (IntAct/BioGRID) [PMID 26186194, 28514442, 33961781]; CD2AP (BioGRID) [PMID 26549023]; CD44 (BioGRID/HPRD) [PMID 12356905, 17891137, 19351837, 24912773, 28205554]; CDC42 (BioGRID) [PMID 31871319]; CDH1 (BioGRID) [PMID 25468996]; CDK1 (BioGRID) [PMID 26549023]; CDK4 (BioGRID) [PMID 28205554]; CDK5 (BioGRID) [PMID 26549023].
NF2 interacts with CDK6 (BioGRID) [PMID 28205554]; CDKN2B (BioGRID) [PMID 28205554]; CDKN2C (BioGRID) [PMID 28205554]; CFTR (IntAct) [PMID 36012204]; CHD1 (IntAct) [PMID 28514442]; CHD9 (IntAct) [PMID 28514442]; CHMP1A (BioGRID) [PMID 26549023]; CHMP4B (BioGRID) [PMID 26549023]; CIT (BioGRID) [PMID 31586073]; CKAP5 (BioGRID) [PMID 26549023]; CLCC1 (BioGRID) [PMID 26549023]; COPS3 (IntAct) [PMID 32814053]; CPNE3 (BioGRID) [PMID 26549023]; CPSF6 (BioGRID) [PMID 26549023]; CSNK1D (IntAct) [PMID 32814053]; CTBP1 (IntAct) [PMID 31041561]; CTDSPL (IntAct/BioGRID) [PMID 27880917]; CTNNB1 (HPRD) [PMID 12695331]; CUL1 (BioGRID) [PMID 34237211]; CUL4A (BioGRID) [PMID 18332868, 20178741]; CUL4B (BioGRID) [PMID 33058421]; CUL7 (BioGRID) [PMID 31343991]; CWC22 (IntAct) [PMID 28514442]; CXADR (BioGRID) [PMID 34079125]; CYLD (BioGRID) [PMID 27591049].
NF2 interacts with DACH1 (BioGRID) [PMID 28205554]; DARS1 (BioGRID) [PMID 26549023]; DBN1 (IntAct/BioGRID) [PMID 26496610]; DBT (BioGRID) [PMID 26549023]; DCAF1 (IntAct/BioGRID/HPRD) [PMID 18332868, 20178741, 21750658, 24912773, 26549023, 28514442 and 1 more]; DCAF8 (IntAct) [PMID 32814053]; DDA1 (IntAct) [PMID 28514442]; DDB1 (BioGRID) [PMID 18332868, 20178741, 26549023, 33058421]; DDR1 (IntAct) [PMID 22057045]; DECR1 (BioGRID) [PMID 26549023]; DHX15 (BioGRID) [PMID 26549023]; DHX30 (BioGRID) [PMID 26549023]; DLAT (BioGRID) [PMID 26549023]; DNAJA1 (IntAct/BioGRID) [PMID 24366813]; DNAJA2 (IntAct/BioGRID) [PMID 24366813]; DNAJC5 (BioGRID) [PMID 33957083]; DNPEP (BioGRID) [PMID 26549023]; DPP4 (BioGRID) [PMID 34709727]; DSC1 (BioGRID) [PMID 26549023]; DSCAM (IntAct) [PMID 35914814]; DYNLL1 (IntAct/BioGRID) [PMID 24366813]; EED (IntAct) [PMID 32814053]; EGFR (IntAct/BioGRID) [PMID 25043298, 28205554, 35384245]; EIF2S3 (BioGRID) [PMID 26549023]; EIF3B (BioGRID) [PMID 32296183].
NF2 interacts with EIF3C (IntAct) [PMID 11779178]; EIF3F (IntAct) [PMID 32814053]; EIF3J (BioGRID) [PMID 26549023]; EIF3M (BioGRID) [PMID 26549023]; EMD (IntAct/BioGRID) [PMID 26549023, 32296183]; EMILIN1 (IntAct) [PMID 32814053]; EPDR1 (BioGRID) [PMID 26549023]; EPHA2 (BioGRID) [PMID 28205554]; EPHB2 (IntAct/BioGRID) [PMID 35384245]; ERBB2 (BioGRID/HPRD) [PMID 12118253, 28205554]; ERLIN2 (BioGRID) [PMID 26549023]; ESR2 (BioGRID) [PMID 29509190]; EZR (BIND/BioGRID/HPRD) [PMID 10036239, 17891137]; FAM9A (IntAct) [PMID 32814053]; FARSA (BioGRID) [PMID 26549023]; FGFR1 (IntAct/BioGRID) [PMID 35384245]; FGFR4 (IntAct/BioGRID) [PMID 28205554, 35384245]; FLOT1 (BioGRID) [PMID 34079125]; FZR1 (BioGRID) [PMID 28205554]; G3BP2 (BioGRID) [PMID 26549023]; GJA1 (BioGRID) [PMID 34079125]; GLIS2 (BioGRID) [PMID 28205554]; GMDS (BioGRID) [PMID 26549023]; GPD2 (BioGRID) [PMID 26549023]; GPS1 (BioGRID) [PMID 22414063].
NF2 interacts with GRM1 (BioGRID) [PMID 28205554]; GRN (BioGRID) [PMID 26549023]; GRPEL1 (BioGRID) [PMID 26549023]; GRSF1 (BioGRID) [PMID 26549023]; GTF2I (IntAct) [PMID 28514442]; GTPBP1 (BioGRID) [PMID 26549023]; GTPBP4 (IntAct) [PMID 17210637]; HADHA (HPRD) [PMID 18332868]; HDAC1 (BioGRID) [PMID 26549023]; HGF (BioGRID) [PMID 28205554]; HGS (BIND/IntAct/BioGRID/HPRD) [PMID 10861283, 11285248, 11779178, 12444101, 12444102, 29997244 and 2 more]; HIF1A (BioGRID) [PMID 28205554]; HNRNPL (BioGRID) [PMID 28611215]; HNRNPM (IntAct/BioGRID) [PMID 30021884]; HOXA5 (IntAct) [PMID 28514442]; HRAS (IntAct/BioGRID) [PMID 30194290, 30639242]; HSD17B4 (BioGRID) [PMID 26549023]; HSPA1L (HPRD) [PMID 18332868]; HSPA4 (IntAct/BioGRID) [PMID 24366813]; HSPA5 (HPRD) [PMID 18332868]; HSPA8 (HPRD) [PMID 18332868]; HSPA9 (BioGRID) [PMID 26549023]; HSPG2 (IntAct) [PMID 28514442]; HSPH1 (IntAct/BioGRID) [PMID 24366813]; HUWE1 (BioGRID) [PMID 33058421].
NF2 interacts with IGF1R (BioGRID) [PMID 28205554]; IGF2BP1 (BioGRID) [PMID 26549023]; IKBIP (BioGRID) [PMID 26549023]; IKBKG (IntAct/BioGRID) [PMID 30561431]; IQCJ-SCHIP1 (BioGRID/HPRD) [PMID 10669747]; IRS4 (BioGRID) [PMID 26549023]; IST1 (BioGRID) [PMID 26549023]; ITGB1 (HPRD) [PMID 12118253]; KAT2A (BioGRID) [PMID 28205554]; KCNJ2 (IntAct) [PMID 32541000]; KCNK3 (IntAct) [PMID 36012204]; KDELR2 (BioGRID) [PMID 28205554]; KDM1A (IntAct/BioGRID) [PMID 23455924, 32814053, 34079125]; KIF14 (BioGRID) [PMID 31586073]; KIF20A (BioGRID) [PMID 31586073]; KPNA2 (BioGRID) [PMID 26549023]; KPNA4 (IntAct) [PMID 28514442]; KRAS (IntAct/BioGRID) [PMID 30194290, 30639242, 34079125]; KRT33B (IntAct) [PMID 32814053]; KRT6C (IntAct) [PMID 28514442]; KSR1 (BioGRID) [PMID 26549023]; LAMP1 (IntAct/BioGRID) [PMID 29568061]; LAMP2 (BioGRID) [PMID 34079125]; LANCL2 (BioGRID) [PMID 26549023]; LATS1 (IntAct/BioGRID) [PMID 24012335, 26045165, 33058421, 34079125].
NF2 interacts with LATS2 (BioGRID) [PMID 24012335, 26045165, 28205554, 29183995, 33368671]; LEMD2 (BioGRID) [PMID 26549023]; LIG3 (BioGRID) [PMID 26549023]; LIN7C (BioGRID) [PMID 26549023]; LNX1 (IntAct) [PMID 32814053]; LPCAT1 (BioGRID) [PMID 26549023]; LSM12 (BioGRID) [PMID 26549023]; LUC7L3 (BioGRID) [PMID 26549023]; LURAP1 (BioGRID) [PMID 33961781]; LYN (BioGRID) [PMID 34079125]; MAP2K3 (BioGRID) [PMID 28205554]; MAP2K5 (BioGRID) [PMID 28205554]; MAP3K11 (IntAct) [PMID 20890305]; MAP3K5 (BioGRID) [PMID 28205554]; MAP4K1 (IntAct/BioGRID) [PMID 31980649]; MAPK14 (BioGRID) [PMID 28205554]; MAPT (IntAct) [PMID 35063084]; MARCKS (BioGRID) [PMID 34079125]; MC1R (BioGRID) [PMID 26549023]; MDM4 (BioGRID) [PMID 28205554]; MED28 (IntAct/BioGRID) [PMID 15467741]; MET (BioGRID) [PMID 28205554]; METTL17 (IntAct/BioGRID) [PMID 24981860]; MOV10 (BioGRID) [PMID 22658674]; MPND (IntAct) [PMID 32814053].
NF2 interacts with MPP2 (BioGRID) [PMID 26549023]; MTPAP (BioGRID) [PMID 26549023]; MTTP (BioGRID) [PMID 26549023]; MVP (BioGRID) [PMID 26549023]; MYBPC2 (IntAct/BioGRID) [PMID 23414517]; MYC (BioGRID) [PMID 28205554]; NAF1 (IntAct) [PMID 28514442]; NEBL (IntAct) [PMID 32814053]; NEDD4L (BioGRID) [PMID 33058421]; NHERF1 (BIND/IntAct/BioGRID/HPRD) [PMID 9430655, 15467741, 26045165]; NHLRC2 (BioGRID) [PMID 31594818]; NIT1 (BioGRID) [PMID 26549023]; NOP53 (BioGRID) [PMID 21167305]; NRAS (IntAct/BioGRID) [PMID 30194290, 30639242]; NRP1 (BioGRID) [PMID 34709727]; NSMF (IntAct) [PMID 32814053]; NTRK3 (IntAct/BioGRID) [PMID 35384245]; NUPR1 (BioGRID) [PMID 32780723]; NVL (IntAct) [PMID 32814053]; NXF1 (BioGRID) [PMID 22658674]; OCLN (BioGRID) [PMID 34079125]; OR4X1 (BioGRID) [PMID 26549023]; OTUB1 (IntAct) [PMID 32814053]; OTUD7B (IntAct) [PMID 32814053]; PABPC4 (BioGRID) [PMID 26549023].
NF2 interacts with PAK1 (BIND/IntAct/HPRD) [PMID 14580336, 21481793]; PALMD (IntAct) [PMID 28514442]; PALS1 (IntAct) [PMID 21481793, 28514442]; PALS2 (BioGRID) [PMID 26549023]; PANX1 (BioGRID) [PMID 26549023]; PARD3 (BioGRID) [PMID 34079125]; PARP1 (BioGRID) [PMID 26549023]; PATJ (IntAct) [PMID 21481793, 28514442]; PCM1 (BioGRID) [PMID 32062451]; PDCD6 (BioGRID) [PMID 26549023]; PDCD6IP (BioGRID) [PMID 26549023]; PDCL (IntAct/BioGRID) [PMID 28514442, 33961781]; PDGFRA (BioGRID) [PMID 28205554]; PDHX (BioGRID) [PMID 26549023]; PEF1 (BioGRID) [PMID 26549023]; PGAM5 (BioGRID) [PMID 26549023]; PHB1 (BioGRID) [PMID 26549023]; PIAS1 (IntAct) [PMID 32814053]; PIH1D2 (IntAct) [PMID 32814053]; PIK3CA (IntAct) [PMID 34591642]; PIP4K2C (BioGRID) [PMID 26549023]; PIPSL (BioGRID) [PMID 33961781]; PKHD1 (BioGRID) [PMID 34079125]; PLEKHG7 (IntAct) [PMID 32814053]; PNKP (BioGRID) [PMID 26549023].
NF2 interacts with PNN (IntAct) [PMID 28514442]; PNRC2 (BioGRID) [PMID 33961781]; PPFIA1 (IntAct/BioGRID) [PMID 28514442, 33961781]; PPP1R8 (BioGRID) [PMID 22939629]; PRDX1 (BioGRID) [PMID 26549023]; PREB (BioGRID) [PMID 26549023]; PRKAG2 (BioGRID) [PMID 26549023]; PRKCA (BioGRID) [PMID 21750658]; PRPF19 (BioGRID) [PMID 26549023]; PRPF38B (BioGRID) [PMID 26549023]; PTK2 (BioGRID) [PMID 27736841]; PTPRA (IntAct/BioGRID) [PMID 27880917, 32062451]; PTPRG (IntAct/BioGRID) [PMID 27880917]; PXN (BioGRID/HPRD) [PMID 12118253]; PYCR2 (BioGRID) [PMID 26549023]; PYGO2 (BioGRID) [PMID 20937768]; RAB35 (BioGRID) [PMID 34079125]; RABL6 (IntAct) [PMID 28514442]; RAC1 (BioGRID) [PMID 31871319]; RAC2 (BioGRID) [PMID 31871319]; RAC3 (BioGRID) [PMID 31871319]; RAF1 (BioGRID) [PMID 28205554]; RALGDS (BIND/HPRD) [PMID 16007223]; RARS1 (BioGRID) [PMID 26549023]; RASSF1 (BioGRID) [PMID 28205554].
NF2 interacts with RBBP4 (BioGRID) [PMID 26549023]; RCC2 (BioGRID) [PMID 26549023]; RDX (BioGRID) [PMID 33961781]; RET (BioGRID) [PMID 32062451]; RFC1 (BioGRID) [PMID 26549023]; RFC3 (BioGRID) [PMID 26549023]; RHOB (BioGRID) [PMID 31871319, 34079125]; RHOD (BioGRID) [PMID 31871319]; RHOF (BioGRID) [PMID 31871319]; RHOG (BioGRID) [PMID 31871319]; RHOJ (BioGRID) [PMID 31871319]; RHOQ (BioGRID) [PMID 31871319]; RIPK4 (IntAct/BioGRID) [PMID 26972000]; RIT1 (BioGRID) [PMID 18332868]; RNF138 (IntAct) [PMID 32814053]; RNF146 (BioGRID) [PMID 27521426]; RNF166 (IntAct/BioGRID) [PMID 26186194, 28514442, 33961781]; RNF183 (IntAct) [PMID 32814053]; RPA1 (BioGRID) [PMID 26549023]; RPA2 (BioGRID) [PMID 26549023]; RPL10 (BioGRID) [PMID 26549023]; RPL13 (BioGRID) [PMID 26549023]; RPL13A (BioGRID) [PMID 26549023]; RPL14 (BioGRID) [PMID 26549023]; RPL15 (BioGRID) [PMID 26549023].
NF2 interacts with RPL18 (BioGRID) [PMID 26549023]; RPL18A (BioGRID) [PMID 26549023]; RPL23A (IntAct/BioGRID) [PMID 24981860]; RPL3 (BioGRID) [PMID 26549023]; RPL36AL (IntAct/BioGRID) [PMID 24981860]; RPL4 (BioGRID) [PMID 26549023]; RPL8 (BioGRID) [PMID 26549023]; RPS2 (BioGRID) [PMID 26549023]; RPS3 (BioGRID) [PMID 26549023]; RPS3A (BioGRID) [PMID 26549023]; RPS4X (BioGRID) [PMID 26549023]; RPS5 (BioGRID) [PMID 26549023]; RPS7 (BioGRID) [PMID 26549023]; RSPH1 (IntAct) [PMID 35914814]; RUFY4 (IntAct) [PMID 32814053]; RYBP (IntAct) [PMID 32814053, 34316702]; S100A8 (BioGRID) [PMID 26549023]; S100A9 (BioGRID) [PMID 26549023]; SAP18 (IntAct) [PMID 28514442]; SARS2 (BioGRID) [PMID 26549023]; SAV1 (BioGRID) [PMID 33162394]; SCAPER (IntAct) [PMID 32814053]; SCHIP1 (IntAct/BioGRID/HPRD) [PMID 10669747]; SDC1 (IntAct) [PMID 28514442]; SDC4 (IntAct) [PMID 28514442].
NF2 interacts with SDCBP (BIND/BioGRID/HPRD) [PMID 11432873]; SEC23B (BioGRID) [PMID 26549023]; SEC61B (HPRD) [PMID 18332868]; SEM1 (IntAct) [PMID 32814053]; SERBP1 (BioGRID) [PMID 26549023]; SERPINB3 (BioGRID) [PMID 26549023]; SF3B4 (BioGRID) [PMID 26549023]; SFXN2 (BioGRID) [PMID 26549023]; SGSM3 (BioGRID/HPRD) [PMID 15541357]; SH3GL1 (BioGRID) [PMID 26549023]; SLC25A1 (BioGRID) [PMID 26549023]; SLC25A11 (BioGRID) [PMID 26549023]; SLC25A12 (BioGRID) [PMID 26549023]; SLC25A13 (BioGRID) [PMID 26549023]; SLC25A22 (BioGRID) [PMID 26549023]; SLC25A3 (BioGRID) [PMID 26549023]; SLC25A5 (BioGRID) [PMID 26549023]; SLC25A6 (BioGRID) [PMID 26549023]; SLC33A1 (IntAct/BioGRID) [PMID 26496610]; SMAD3 (BioGRID) [PMID 26549023]; SMC1A (BioGRID) [PMID 26549023]; SMC3 (BioGRID) [PMID 26549023]; SNW1 (IntAct) [PMID 32814053]; SOS1 (BioGRID) [PMID 10675333]; SOX2 (BioGRID) [PMID 34732716].
NF2 interacts with SOX3 (BioGRID) [PMID 28205554]; SOX4 (BioGRID) [PMID 28205554]; SP1 (BioGRID) [PMID 26549023]; SPATA22 (IntAct) [PMID 32814053]; SPTBN1 (IntAct/BioGRID/HPRD) [PMID 9537418, 11535133, 11779178]; SRPRA (BioGRID) [PMID 26549023]; SRRM2 (IntAct/BioGRID) [PMID 26549023, 28514442]; SSRP1 (BioGRID) [PMID 26549023]; STAU1 (BioGRID) [PMID 36232890]; STK11 (BioGRID) [PMID 28205554]; STUB1 (IntAct) [PMID 32814053]; STX7 (BioGRID) [PMID 34079125]; SUPT16H (BioGRID) [PMID 26549023]; TAF15 (BioGRID) [PMID 26549023]; TANK (IntAct/BioGRID) [PMID 30561431]; TARBP2 (BIND/HPRD) [PMID 15123692]; TBL2 (BioGRID) [PMID 26549023]; TBP (BioGRID) [PMID 26549023]; TERF1 (IntAct) [PMID 32814053]; TERT (BioGRID) [PMID 28205554]; TFCP2 (BioGRID) [PMID 26549023]; TGM3 (BioGRID) [PMID 26549023]; TMPO (BioGRID) [PMID 26549023]; TNIP2 (IntAct/BioGRID) [PMID 30561431]; TNIP3 (IntAct) [PMID 32814053].
NF2 interacts with TOP1 (BioGRID) [PMID 26549023]; TOP3B (BioGRID) [PMID 35748872]; TP53 (BioGRID) [PMID 28205554]; TPR (BioGRID) [PMID 26549023]; TRIM21 (BioGRID) [PMID 26549023]; TRIM67 (BioGRID) [PMID 36215168]; TRIM69 (IntAct) [PMID 32814053]; TSC1 (BIND/BioGRID/HPRD) [PMID 12226091, 28205554]; TSG101 (BioGRID) [PMID 26549023]; TSN (BioGRID) [PMID 26549023]; TSNAX (IntAct) [PMID 32814053]; TSPYL4 (IntAct/BioGRID) [PMID 28514442, 33961781]; TTYH2 (BioGRID) [PMID 28205554]; TUBA1C (IntAct/BioGRID) [PMID 24366813, 26549023]; TUBB4A (BioGRID) [PMID 26549023]; TUT7 (IntAct) [PMID 32814053]; TXLNB (IntAct/BioGRID) [PMID 32296183]; UBA3 (BioGRID) [PMID 26549023]; UBE2A (BioGRID) [PMID 28031328]; VHL (IntAct) [PMID 32814053]; VIRMA (BioGRID) [PMID 29507755]; VPS37A (IntAct) [PMID 32814053]; VSX2 (IntAct) [PMID 32814053]; VTA1 (BioGRID) [PMID 26549023]; WBP2 (BioGRID) [PMID 26549023].
NF2 interacts with WWC1 (BioGRID) [PMID 21233212]; WWP2 (BioGRID) [PMID 31048545]; XPO1 (HPRD) [PMID 12217955]; XRCC1 (BioGRID) [PMID 26549023]; XRCC4 (BioGRID) [PMID 26549023]; XRCC5 (BioGRID) [PMID 26549023]; XRCC6 (BioGRID) [PMID 26549023]; YAP1 (IntAct/BioGRID) [PMID 24255178, 24366813, 25796446, 26933062, 27684187, 28514442 and 1 more]; ZBTB10 (BioGRID) [PMID 26549023]; ZCCHC10 (IntAct) [PMID 28514442]; ZFPL1 (BioGRID) [PMID 34079125]; ZKSCAN8 (IntAct) [PMID 32814053]; ZNF20 (IntAct) [PMID 32814053]; ZNF436 (IntAct) [PMID 32814053]; ZNF497 (IntAct) [PMID 32814053]; ZNF572 (IntAct) [PMID 32814053]; ZNF585A (BioGRID) [PMID 26496610]; ZRANB1 (BioGRID) [PMID 35944360]; ZRANB2 (IntAct/HPRD) [PMID 18332868, 28514442].
NF2 is in a complex with WWC1 (CORUM) [PMID 20159599].